Set: ERI2
Species: Homo sapiens
Database: Harmonizome dataset Pathway Commons Protein-Protein Interactions
Description: ERI1 exoribonuclease family member 2.  (NCBI Entrez Gene Database, 112479)
Link: http://www.ncbi.nlm.nih.gov/gene/112479
Set type: interacting protein
Association: protein-protein associations from low-throughput or high-throughput protein-protein interaction data
Measurement: association by data aggregation

Genes (118):
BACH1 RRP36 UPF1 SNRNP48 ARHGEF17 MYH2 RNPC3 CSNK1A1 PTBP2 HNRNPUL1 SETX BBS9 PDCD7 GSK3B AXIN1 KLHL40 GIPC1 OTUD4 MATR3 TEX15 PRPF3 RBM4 ELAVL1 SACK1H CAMSAP3
YWHAH HIRA PIMREG MAP2 PCM1 LARS1 CCDC77 HSPA1B NOL8 HNRNPH1 TARDBP RB1CC1 NARF CELF2 CDK17 AIMP2 ZMAT5 RALY RBMS1 MAGOH SUGP2 CAMSAP2 CLASP2 SRRM1 RBM14
HMMR TAF15 MYBBP1A HNF4A SF3A1 PHF5A SUPT16H FAM110B MSH6 LAGE3 OGT CSNK1E DIAPH3 SCN3A PCMTD2 SF3B1 XIRP1 CDC42EP1 CTNNB1 APC CELF1 TENT4A HSPB1 SACS CROCC
PLEC PUM1 PTBP1 XPC VIPAS39 IQGAP3 DYNLL2 HERC1 TRIM21 PUF60 SF3B2 PPIH ADGRV1 SACK1D IQCB1 STIP1 CDC14A UNC45A GRIA4 XRCC5 BANF1 ENKD1 XRCC6 HLTF FLII
PTBP3 CTNNA1 FRG1 HSD17B4 TMEM33 TCF20 VPS33B TRIM33 LRRFIP2 CSNK1D ARHGEF2 HSP90AA1 EIF4G2 CCNT1 HNRNPF FYTTD1 TMTC2 H1-4
